Kinase: ROCK2 (Rho associated coiled-coil containing protein kinase 2)
Organism: Homo sapiens
Source: KEA3, prePPI library
Content: binding partners predicted by PrePPI

Interacting proteins (761):
RANBP9, CDK11B, MAPRE3, ACVR1C, STK35, KDR, PPP1R14B, ABL1, DYRK1A, ABL2, DNAJB11, RHOJ, RHOC, DNMT1, SEH1L, MAPKAPK2, CTCF, PINK1, RIPK1, EPHA2, STK24, DYNC2LI1, CCL11, INCENP, LATS1,
TPM1, ITK, FYN, ANKRD17, IRAK2, SPTA1, CDK11A, HEXIM1, CIT, GRB2, DCTN2, MAP3K7, IRS2, GRK2, CUL1, MARK2, STX2, CHUK, MAPK6, MID1, ERBB2, HIPK1, EPHB6, PROX1, MARK4,
FRS2, TOP1, DMPK, BIN3, PKMYT1, CDKL1, STK25, PTPRC, GRK5, NEK3, ANXA1, EIF2AK1, NRK, CREB1, CLASP1, PLA2G4A, STK11, TAF1, CDKN2A, KLHL21, CILK1, CPAP, LATS2, CDC5L, DIAPH2,
NEDD4, TBCK, PRKCA, FGFR1, AHR, SRPK1, CUL5, PRKDC, FN1, TSC2, BMX, STAT5A, RABGEF1, PKD2, CEP250, ELAVL1, RAB11A, PEBP1, CALU, NIPBL, MAP6D1, PKN2, USP7, PTK2, TLK1,
SMAD1, BMPR2, NEK4, RAC1, BRSK1, CCNE2, SORBS3, PIM1, SHC1, PTEN, ANXA2, ERN2, FMN2, NFKB1, AMOT, YWHAQ, TEC, DVL3, WASL, CCNK, HIPK2, INPPL1, MYH10, PRKCH, TASOR2,
TUBB4B, TERF1, TPR, MAPK14, CTR9, HSP90AB1, STAT5B, CAMKK2, MARK1, PPP1R13B, SKA3, ACTN4, NUAK2, TAOK1, CYLD, DAPK1, SOS1, MAP3K6, TRIM21, CDC7, MADD, UBE2N, UBE2I, ADD1, CTNNB1,
IGBP1, MKNK2, PIK3CB, TSSK4, GUCY2F, YWHAG, WASHC5, DIAPH1, RHOG, MARK3, NEK6, UBR2, UHRF2, PRKCI, MYH9, LIMK1, CUL3, RIPK3, CDC16, SKA1, RAB6B, RAN, FAF1, RHOT2, SPTAN1,
SNCA, STAU1, MYC, CDC37, MAPKAPK5, HAUS8, DCLK1, RAF1, PRKAR1A, ULK4, APBB2, PDS5B, PRKAR1B, RTN4, TRIB3, CLASP2, MEN1, IKBKB, CECR2, CEP63, NUMB, JAK3, DVL2, RDX, MRAS,
NTRK3, NRAS, CDK1, MAST2, DDX3X, CDKN1B, PRP4K, MAP2K7, PAK1, PRKAR2B, AAK1, ACTR3, AKT3, STK39, CD2AP, PML, MAP2K3, PAN3, SNRK, ZW10, ANKIB1, AHCTF1, RHOF, DAG1, KIDINS220,
PPP1CC, ANXA11, PRKACB, SLK, TACC3, PIM3, FGFR2, SGO1, MAP4K2, SNU13, CSNK1A1, YWHAZ, DYNC1H1, RHOU, SPECC1L, PCM1, CDK4, NF2, HIPK3, EEA1, CDC42BPA, PPP1R12A, MTOR, PDCD6IP, TRPM7,
SNW1, CAND1, NCK2, CAMK2D, SIK3, NUAK1, PRKACA, STK26, MAP2K1, HDAC2, MAP3K4, PSMD1, LYN, CCNA2, PRC1, MKKS, SYK, DYNC1LI1, FKBP4, TERF2, GNA13, KIF5B, CETN2, ARHGEF11, GIT2,
FZR1, SIN3A, EPB41L5, GRK6, RAB35, MYO3A, EIF4G2, CAPZA2, SGK1, MAPK8, JAK1, PHKG2, WASF1, RIPK2, ROCK1, MAP4K1, PICALM, SGK3, YWHAB, RPS6KC1, SIK2, FLNA, MAPK1, EDN1, UHMK1,
EML4, TP53, PTPRG, MAGEC1, TOR1AIP1, CDK5, PTK7, CDK14, PSMD4, TACC2, TTK, SGK2, TAOK3, BTRC, IRS1, STAG2, ARHGEF2, HSP90AA1, HERC2, MATK, NUMA1, FMNL2, STAT1, RHOT1, BRAF,
ANAPC4, PRKAR2A, AURKC, STK16, CLIC4, CAMKK1, PPP2R5C, BCL6, PAK4, NOTCH1, INF2, KRCC1, STAG1, BBS4, OGA, RHOB, HOOK3, MAP4, NOTCH2, MAPK12, TRIP10, CDC23, BMPR1A, PXK, OFD1,
STK4, ADNP, WEE1, IGF1R, DSTYK, RAB11FIP4, PRKACG, SEPTIN4, CDK7, STRADB, PLK3, DAPK3, TRIB1, LLGL2, STK17A, CRK, PRKAA1, SRPK2, CDK13, MAPK3, CCND1, TMEM67, NEK8, HDAC1, MAP4K3,
APBB1, MAP3K20, MET, SEPTIN2, UBE2L3, MAP3K1, RBBP4, RACGAP1, RPS6KA6, MAP3K14, SUMO1, EPHA3, OBSCN, CALD1, STK17B, MAP3K2, CREBBP, ARAF, CABLES2, RND3, BUB1B, CDK20, NFKBIA, RPS6KB2, CDK17,
BBS2, ATM, RYK, TRAF6, CENPE, ESYT2, CBL, RALB, MTBP, EPHB2, MAPK9, WNK1, RPS6KB1, MAST4, ACVR1, MYCBP2, BCOR, SMAD3, STK38, CSNK1G3, PIK3R4, NBN, TBK1, CAP1, PTK6,
MDM2, NUCLEOLIN, KMT2A, PSMD10, SPAST, FGD4, OXSR1, NCOR1, KIF23, ACVR2A, EIF2AK2, CCND3, ATP1B1, CAMK1, SYNJ1, MAP3K10, BUB1, RHOQ, KIT, NTRK1, DLG1, CASP3, LMNA, POT1, COPB1,
TGFBR1, KANK1, NEDD1, TAOK2, PLS3, SIK1, SPEG, PLK1, PPP1CA, SRSF1, HNRNPA2B1, MLH1, PPP1CB, TTL, CD28, MAP4K4, KIF13A, KIF11, LRPPRC, RHOA, RAD21, ERBB4, STUB1, FLOT2, KLHL9,
RSF1, MAPRE1, MYL12A, CAMK2A, CASK, PPARGC1A, CCNT2, SMAD6, CCNG2, NDE1, HDAC3, BRCA2, ULK1, IKBKE, TP53BP2, SKIL, KRAS, MAP3K3, ARRB1, APP, LRRK1, PRKCE, CDKN1A, SBDS, LIG4,
CAB39, EPS8, GADD45A, NEDD4L, MIB1, PARD3, DST, PTK2B, CORO1C, YWHAE, ATR, CCNF, MYLK, PLD2, EPB41L3, ERBB3, CDC42BPB, HSP90B1, MAP2K6, SMC3, PHIP, SEPTIN7, ROCK2, HAUS1, NPM1,
TGFBR2, CCNG1, CDK2, TSC1, NPR2, JARID2, FER, CCNE1, SORBS1, PAK3, HRAS, RAB11FIP3, PRKCZ, SRC, AGGF1, PLK4, NEK1, MRE11, CEP135, RAB4A, CDK8, KALRN, TUBG1, RNASEL, CCDC88A,
TTBK2, CCNA1, CSNK1D, DVL1, DAXX, VRK1, SMAD4, WASHC2A, PKN1, SASS6, ACVR1B, SMAD2, MAPT, RPS6KA4, IRAK1, PRKCG, FBXW7, RNF19A, CDK6, PDPK1, MAST3, BMP2K, PKIA, ATF1, TUBB,
JAK2, RPS6KA3, RAB5A, PRKD1, CSNK1E, PFN2, CDC42, SPTBN1, INSR, PRKD3, NLK, RET, IBTK, MAP2K5, HAUS2, TNKS, RASA1, GTF2H1, MINK1, NPTN, HDAC6, MACF1, CFL1, DCTN3, CUL4A,
ITGA2, KNTC1, AURKB, SMARCA4, CEP76, TNKS2, RND1, CHEK2, CSK, PRKG2, PRKCQ, DAPK2, STMN2, SS18, MAP2K4, TRIM28, RAD23B, INPP5J, EGFR, MNAT1, MKNK1, CSNK2A2, DDR2, CDC27, RAC2,
PEAK1, AKT1, KIF2A, PRKG1, STK38L, PAK2, NEK2, MID1IP1, SKA2, CAPZA1, TRRAP, TUBGCP3, IRAK3, STK3, EPB41, BAZ1B, PLEK, KHDRBS1, BORA, MAP3K19, CHEK1, HUNK, PAFAH1B1, ANLN, MOS,
MAP3K5, BCR, SAC3D1, MTA2, CCND2, EP300, HSPA4, ROPN1B, TENT4A, CDK5R1, BCAR1, CETN3, GLS, EZR, DAAM1, MAP1B, CCNT1, RPS6KA2, AURKA, ULK2, CAV1, STK40, BRCA1, MAP4K5, FLT1,
DYNC1I2, SCYL2, BMPR1B, BUB3, TUBE1, SEPTIN6, YWHAH, CKAP5, BCCIP, TRIM54, PTPN11, CCP110, HAUS7, SFN, DOCK7, MAP3K11, STAT3, PIK3CA, WDR48, RNF4, CAPRIN1, CDK5R2, CALR, CYTH2, TNIK,
MYO16, NEK9, NEK7, UBD, PCNX1, KATNB1, SIRT1, GPHN, RPS6KA1, ILK, NUSAP1, PRKX, CEP120, CUL2, PDGFRB, MAP2, ERN1, PHKG1, HAUS3, MAP3K8, NCK1, CNTROB, FERMT2, PRKCB, ARF6,
BARD1, PRAG1, PIK3R1, APC, EPHA4, TRIO, RALA, ARPC2, PDGFRA, CDK9, ABI1, SMC1A, TLK2, PAK6, MYH11, ARHGAP17, USP9X, KRIT1, RICTOR, CSNK2A1, HAUS6, TPX2, YES1, RAB6A, GSK3B,
PRKCD, VPS4A, HECTD1, RB1, BIRC5, PSRC1, MAP3K13, CCNB1, CSNK2A3, GSK3A, CCNY
